Organism: Mus musculus
Source: Alliance of Genome Resources curated wild-type expression
Aspect: anatomical structure

Genes expressed here (61):
- 4833439L19Rik (RIKEN cDNA 4833439L19 gene): (TS17, RNA in situ) PMID:15031102
- Agpat5 (1-acylglycerol-3-phosphate O-acyltransferase 5): (TS17, RNA in situ) PMID:15031102
- Aif1l (allograft inflammatory factor 1-like): (TS17, RNA in situ) PMID:15031102
- Aldh1a1 (aldehyde dehydrogenase family 1, subfamily A1): (TS20, RNA in situ) PMID:16615129; (TS17, RNA in situ) PMID:16615129
- Ankrd13a (ankyrin repeat domain 13a): (TS17, RNA in situ) PMID:15031102
- Apcdd1 (adenomatosis polyposis coli down-regulated 1): (TS19, RNA in situ) PMID:15465500
- Arhgef25 (Rho guanine nucleotide exchange factor 25): (TS17, RNA in situ) PMID:15031102
- Arid5b (AT-rich interaction domain 5B): (TS17, RNA in situ) PMID:11404092; (TS20, RNA in situ) PMID:11404092; 1 more
- Ccnd2 (cyclin D2): (TS18, RNA in situ) PMID:15031102
- Cdk19 (cyclin dependent kinase 19): (TS18, RNA in situ) PMID:15031102
- Dach1 (dachshund family transcription factor 1): (TS17, RNA in situ) PMID:10502109; (TS17, RNA in situ) PMID:16806848
- Dlx5 (distal-less homeobox 5): (TS17, RNA in situ) PMID:15499560; (TS19, RNA in situ) PMID:11748138; 1 more
- Ephb2 (Eph receptor B2): (TS20, immunohistochemistry) PMID:8134103; (TS19, immunohistochemistry) PMID:8134103
- Ets2 (Ets proto-oncogene 2, transcription factor): (TS19, RNA in situ) PMID:12128217
- Fam168b (family with sequence similarity 168, member B): (TS18, RNA in situ) PMID:15031102
- Fam89a (family with sequence similarity 89, member A): (TS17, RNA in situ) PMID:15031102
- Fcho2 (FCH domain only 2): (TS17, RNA in situ) PMID:15031102
- Fnbp4 (formin binding protein 4): (TS17, RNA in situ) PMID:15031102
- Foxi1 (forkhead box I1): (TS19, RNA in situ) PMID:16916509; (TS20, RNA in situ) PMID:16916509; 2 more
- Foxo1 (forkhead box O1): (TS19, knock-in reporter) PMID:21397048; (TS20, knock-in reporter) PMID:21397048
- Gbx2 (gastrulation brain homeobox 2): (TS17, RNA in situ) PMID:16806848; (TS21, RNA in situ) PMID:8601031
- Gmeb1 (glucocorticoid modulatory element binding protein 1): (TS17, RNA in situ) PMID:15031102
- Gpc6 (glypican 6): (TS17, RNA in situ) PMID:15031102
- Grb10 (growth factor receptor bound protein 10): (TS17, RNA in situ) PMID:15031102
- Igf2bp2 (insulin-like growth factor 2 mRNA binding protein 2): (TS17, RNA in situ) PMID:15031102
- Igf2bp3 (insulin-like growth factor 2 mRNA binding protein 3): (TS17, RNA in situ) PMID:15031102
- Kank1 (KN motif and ankyrin repeat domains 1): (TS17, RNA in situ) PMID:15031102
- Lats1 (large tumor suppressor): (TS17, RNA in situ) PMID:15031102
- Lrrtm1 (leucine rich repeat transmembrane neuronal 1): (TS18, RNA in situ) PMID:16860615
- Marcks (myristoylated alanine rich protein kinase C substrate): (TS17, RNA in situ) PMID:15031102
- Msx2 (msh homeobox 2): (TS20, RNA in situ) PMID:1358591
- Notch1 (notch 1): (TS19, immunohistochemistry) PMID:17685488
- Nsd2 (nuclear receptor binding SET domain protein 2): (TS17, RNA in situ) PMID:15031102
- Pax2 (paired box 2): (TS19, RNA in situ) PMID:23606270; (TS20, RNA in situ) PMID:23606270; 3 more
- Pcgf3 (polycomb group ring finger 3): (TS17, RNA in situ) PMID:15031102
- Pigs (phosphatidylinositol glycan anchor biosynthesis, class S): (TS17, RNA in situ) PMID:15031102
- Prickle1 (prickle planar cell polarity protein 1): (TS20, RNA in situ) PMID:14516664
- Prkar1a (protein kinase, cAMP dependent regulatory, type I, alpha): (TS17, RNA in situ) PMID:15031102
- Ptch1 (patched 1): (TS17, RNA in situ) PMID:15031102
- Pxdn (peroxidasin): (TS17, RNA in situ) PMID:15031102
- Rabl3 (RAB, member RAS oncogene family-like 3): (TS17, RNA in situ) PMID:15031102
- Rdh10 (retinol dehydrogenase 10 (all-trans)): (TS20, RNA in situ) PMID:18399539; (TS17, RNA in situ) PMID:18399539
- Rdh5 (retinol dehydrogenase 5): (TS18, RNA in situ) PMID:9539749
- Rnf149 (ring finger protein 149): (TS17, RNA in situ) PMID:15031102
- Rnf38 (ring finger protein 38): (TS17, RNA in situ) PMID:15031102
- Rpl27a (ribosomal protein L27A): (TS17, RNA in situ) PMID:15031102
- Rrm1 (ribonucleotide reductase M1): (TS17, RNA in situ) PMID:15031102
- Sall1 (spalt like transcription factor 1): (TS17, RNA in situ) PMID:16916509
- Sdhd (succinate dehydrogenase complex, subunit D, integral membrane protein): (TS17, RNA in situ) PMID:15031102
- Sh3glb1 (SH3-domain GRB2-like B1 (endophilin)): (TS17, RNA in situ) PMID:15031102
- Slc35e1 (solute carrier family 35, member E1): (TS17, RNA in situ) PMID:15031102
- Smarca4 (SWI/SNF related, matrix associated, actin dependent regulator of chromatin, subfamily a, member 4): (TS18, RNA in situ) PMID:15031102
- Smndc1 (survival motor neuron domain containing 1): (TS17, RNA in situ) PMID:15031102
- Smu1 (smu-1 suppressor of mec-8 and unc-52 homolog (C. elegans)): (TS17, RNA in situ) PMID:15031102
- Sulf2 (sulfatase 2): (TS17, RNA in situ) PMID:15031102
- Trim35 (tripartite motif-containing 35): (TS17, RNA in situ) PMID:15031102
- Ubr7 (ubiquitin protein ligase E3 component n-recognin 7 (putative)): (TS17, RNA in situ) PMID:15031102
- Wnt2b (wingless-type MMTV integration siteWNT): (TS19, RNA in situ) PMID:14695375; (TS17, RNA in situ) PMID:16806848
- Ywhag (tyrosine 3-monooxygenase/tryptophan 5-monooxygenase activation protein, gamma polypeptide): (TS17, RNA in situ) PMID:15031102
- Zfp462 (zinc finger protein 462): (TS17, RNA in situ) PMID:15031102
- Zfp704 (zinc finger protein 704): (TS19, knock-in reporter) PMID:17693064

Further genes annotated to more specific terms (7):
- Apaf1 (apoptotic peptidase activating factor 1)
- Cyp26c1 (cytochrome P450, family 26, subfamily c, polypeptide 1)
- Kitl (kit ligand)
- Rarb (retinoic acid receptor, beta)
- Rarg (retinoic acid receptor, gamma)
- Six1 (sine oculis-related homeobox 1)
- Tgfbr2 (transforming growth factor, beta receptor II)

Structure: endolymphatic appendage
Identifier: EMAPA:16994
Parent terms: part of inner ear; part of otocyst
Child terms with annotated genes: endolymphatic appendage mesenchyme (4); endolymphatic appendage epithelium (6)
